Relations of Homo sapiens IRS4 in MSigDB transcription factor motif sets, through Pathway Commons

IRS4 has its expression controlled by ARNT; ATF3; BPTF; DDIT3; FOXA1; FOXD3; FOXF2; FOXI1; FOXJ1; FOXJ2; FOXO1; FOXO4; FOXQ1; HNF1A; LEF1; MAX; MYC; NF1; SP1; SREBF1; TCF3; TEAD1; TFCP2; XBP1; YY1.